Gene list: positive regulation of meiotic cell cycle phase transition (GO:1901995)
Species: Caenorhabditis elegans
Database: WormEnrichr library GO Biological Process 2018
Set type: genes annotated to a Gene Ontology biological process

Genes (9):
- cdc-25.1 (M-phase inducer phosphatase cdc-25.1)
- cdc-25.2 (M-phase inducer phosphatase;M-phase inducer phosphatase cdc-25.2)
- cdc-25.3 (M-phase inducer phosphatase cdc-25.3)
- cdc-25.4 (M-phase inducer phosphatase)
- cul-2 (Cullin-2)
- elc-1 (Elongin-C)
- etc-1 (E3 ubiquitin-protein ligase etc-1)
- rbx-1 (RING-box protein 1)
- zyg-11 (Early embryogenesis protein zyg-11)
